Organism: Homo sapiens
Source: miEAA, miRPathDB GO Biological process mature

microRNAs (17):
hsa-miR-432-3p, hsa-miR-423-5p, hsa-miR-3191-3p, hsa-miR-17-5p, hsa-miR-18a-3p, hsa-miR-96-5p, hsa-miR-324-3p, hsa-miR-5681b, hsa-miR-199a-3p, hsa-miR-149-5p, hsa-miR-17-3p, hsa-miR-615-3p, hsa-miR-331-3p, hsa-miR-93-5p, hsa-miR-484, hsa-miR-125a-5p, hsa-miR-3177-3p

microRNA set: canonical glycolysis
